Dmel\CG13775 (uncharacterized protein)
Drosophila melanogaster, TFLink, small- and large-scale evidence

Targets (8):
- CG13775 (uncharacterized protein)
- CG13775-RA
- Herc4 (HECT and RLD domain containing E3 ubiquitin ligase 4)
- msn (misshapen)
- PIP5K59B (Phosphatidylinositol 4-phosphate 5-kinase 59B)
- PIP5K59B-RE
- PIP5K59B-RF
- RpL8 (Ribosomal protein L8)
